Organism: Mus musculus
Source: Alliance of Genome Resources disease annotations
Evidence codes: IEA electronic annotation; TAS traceable author statement

Associated genes (63):
- Abcb1a (ATP-binding cassette, sub-family B member 1A): implicated via orthology, IEA based on ABCB1 (Hsa)
- Abcb1b (ATP-binding cassette, sub-family B member 1B): implicated via orthology, IEA based on ABCB1 (Hsa)
- Abcc2 (ATP-binding cassette, sub-family C member 2): implicated via orthology, IEA based on ABCC2 (Hsa)
- Ace (angiotensin I converting enzyme): implicated via orthology, IEA based on ACE (Hsa)
- AI182371 (expressed sequence AI182371): implicated via orthology, IEA based on C5 (Hsa)
- Ap3b1 (adaptor-related protein complex 3, beta 1 subunit): implicated via orthology, IEA based on AP3B1 (Hsa)
- C5ar1 (complement component 5a receptor 1): implicated via orthology, IEA based on C5ar1 (Rno)
- Ccl12 (C-C motif chemokine ligand 12): marker via orthology, IEA based on CCL2 (Hsa)
- Ccl2 (C-C motif chemokine ligand 2): marker via orthology, IEA based on CCL2 (Hsa)
- Csf2 (colony stimulating factor 2 (granulocyte-macrophage)): implicated via orthology, IEA based on CSF2 (Hsa)
- Csf3 (colony stimulating factor 3 (granulocyte)): implicated via orthology, IEA based on CSF3 (Hsa)
- Csf3r (colony stimulating factor 3 receptor): implicated via orthology, IEA based on csf3r (Dre)
- Cyp2c37 (cytochrome P450, family 2. subfamily c, polypeptide 37): implicated via orthology, IEA based on CYP2C8 (Hsa)
- Cyp2c40 (cytochrome P450, family 2, subfamily c, polypeptide 40): implicated via orthology, IEA based on CYP2C8 (Hsa)
- Cyp2c50 (cytochrome P450, family 2, subfamily c, polypeptide 50): implicated via orthology, IEA based on CYP2C8 (Hsa)
- Cyp2c54 (cytochrome P450, family 2, subfamily c, polypeptide 54): implicated via orthology, IEA based on CYP2C8 (Hsa)
- Cyp2c65 (cytochrome P450, family 2, subfamily c, polypeptide 65): implicated via orthology, IEA based on CYP2C8 (Hsa)
- Cyp2c66 (cytochrome P450, family 2, subfamily c, polypeptide 66): implicated via orthology, IEA based on CYP2C8 (Hsa)
- Cyp2c67 (cytochrome P450, family 2, subfamily c, polypeptide 67): implicated via orthology, IEA based on CYP2C8 (Hsa)
- Cyp2c68 (cytochrome P450, family 2, subfamily c, polypeptide 68): implicated via orthology, IEA based on CYP2C8 (Hsa)
- Cyp2c69 (cytochrome P450, family 2, subfamily c, polypeptide 69): implicated via orthology, IEA based on CYP2C8 (Hsa)
- Cyp3a11 (cytochrome P450, family 3, subfamily a, polypeptide 11): implicated via orthology, IEA based on CYP3A5 (Hsa)
- Cyp3a13 (cytochrome P450, family 3, subfamily a, polypeptide 13): implicated via orthology, IEA based on CYP3A5 (Hsa)
- Cyp3a16 (cytochrome P450, family 3, subfamily a, polypeptide 16): implicated via orthology, IEA based on CYP3A5 (Hsa)
- Cyp3a25 (cytochrome P450, family 3, subfamily a, polypeptide 25): implicated via orthology, IEA based on CYP3A5 (Hsa)
- Cyp3a41a (cytochrome P450, family 3, subfamily a, polypeptide 41A): implicated via orthology, IEA based on CYP3A5 (Hsa)
- Cyp3a41b (cytochrome P450, family 3, subfamily a, polypeptide 41B): implicated via orthology, IEA based on CYP3A5 (Hsa)
- Cyp3a44 (cytochrome P450, family 3, subfamily a, polypeptide 44): implicated via orthology, IEA based on CYP3A5 (Hsa)
- Cyp3a59 (cytochrome P450, family 3, subfamily a, polypeptide 59): implicated via orthology, IEA based on CYP3A5 (Hsa)
- Dpyd (dihydropyrimidine dehydrogenase): implicated via orthology, IEA based on DPYD (Hsa)
- Ercc1 (excision repair cross-complementing rodent repair deficiency, complementation group 1): implicated via orthology, IEA based on ERCC1 (Hsa)
- Ercc2 (excision repair cross-complementing rodent repair deficiency, complementation group 2): implicated via orthology, IEA based on ERCC2 (Hsa)
- Ercc6 (excision repair cross-complementing rodent repair deficiency, complementation group 6): implicated via orthology, IEA based on ERCC6 (Hsa)
- Fcgr2b (Fc receptor, IgG, low affinity IIb): implicated via orthology, IEA based on FCGR2A (Hsa)
- Fcgr3 (Fc receptor, IgG, low affinity III): implicated via orthology, IEA based on FCGR2A (Hsa)
- Fcgr4 (Fc receptor, IgG, low affinity IV): implicated via orthology, IEA based on FCGR3A (Hsa)
- Gfi1 (growth factor independent 1 transcription repressor): implicated via orthology, IEA based on GFI1 (Hsa)
- Gstp1 (glutathione S-transferase, pi 1): implicated via orthology, IEA based on GSTP1 (Hsa)
- Gstp2 (glutathione S-transferase, pi 2): implicated via orthology, IEA based on GSTP1 (Hsa)
- Gstp3 (glutathione S-transferase pi 3): implicated via orthology, IEA based on GSTP1 (Hsa)
- Gstt1 (glutathione S-transferase, theta 1): implicated via orthology, IEA based on GSTT1 (Hsa)
- H2-Ab1 (histocompatibility 2, class II antigen A, beta 1): implicated via orthology, IEA based on HLA-DQB1 (Hsa)
- Hc (hemolytic complement): implicated via orthology, IEA based on C5 (Hsa), C5 (Rno)
- Il1a (interleukin 1 alpha): marker via orthology, IEA based on IL1A (Hsa)
- Itpa (inosine triphosphatase (nucleoside triphosphate pyrophosphatase)): implicated via orthology, IEA based on ITPA (Hsa)
- Mbl2 (mannose-binding lectin (protein C) 2): implicated via orthology, IEA based on MBL2 (Hsa)
- Mdm2 (MDM2 proto-oncogene): implicated via orthology, IEA based on MDM2 (Hsa)
- Mki67 (antigen identified by monoclonal antibody Ki 67): marker via orthology, IEA based on MKI67 (Hsa)
- Nudt15 (nudix hydrolase 15): implicated, TAS (Nudt15<em1Maska>) PMID:31645647
- Pold1 (polymerase (DNA directed), delta 1, catalytic subunit): implicated via orthology, IEA based on POLD1 (Hsa)
- Ptafr (platelet-activating factor receptor): implicated via orthology, IEA based on Ptafr (Rno)
- Slco1b2 (solute carrier organic anion transporter family, member 1b2): implicated via orthology, IEA based on SLCO1B3 (Hsa)
- Sod2 (superoxide dismutase 2, mitochondrial): implicated via orthology, IEA based on SOD2 (Hsa)
- Srp54a (signal recognition particle 54A): implicated via orthology, IEA based on srp54 (Dre)
- Srp54b (signal recognition particle 54B): implicated via orthology, IEA based on srp54 (Dre)
- Srp54c (signal recognition particle 54C): implicated via orthology, IEA based on srp54 (Dre)
- Stat2 (signal transducer and activator of transcription 2): implicated via orthology, IEA based on STAT2 (Hsa)
- Stat3 (signal transducer and activator of transcription 3): implicated via orthology, IEA based on Stat3 (Rno)
- Tert (telomerase reverse transcriptase): implicated via orthology, IEA based on TERT (Hsa)
- Tnf (tumor necrosis factor): implicated via orthology, IEA based on TNF (Hsa)
- Trp53 (transformation related protein 53): implicated via orthology, IEA based on TP53 (Hsa)
- Ugt1a1 (UDP glucuronosyltransferase 1 family, polypeptide A1): implicated via orthology, IEA based on UGT1A1 (Hsa)
- Wdr1 (WD repeat domain 1): implicated via orthology, IEA based on WDR1 (Hsa)

Further genes annotated to more specific terms (15):
- Clpb (ClpB caseinolytic peptidase B)
- Copz1 (coatomer protein complex, subunit zeta 1)
- Cxcr2 (C-X-C motif chemokine receptor 2)
- Cxcr4 (C-X-C motif chemokine receptor 4)
- Dbf4 (DBF4 zinc finger)
- Elane (elastase, neutrophil expressed)
- G6pc3 (glucose 6 phosphatase, catalytic, 3)
- Gata1 (GATA binding protein 1)
- Hax1 (HCLS1 associated X-1)
- Jagn1 (jagunal vesicle mediated transporter 1)
- Sec61a1 (SEC61 translocon subunit alpha 1)
- Srp68 (signal recognition particle 68)
- Usb1 (U6 snRNA biogenesis 1)
- Vps45 (vacuolar protein sorting 45)
- Was (Wiskott-Aldrich syndrome)

Disease: neutropenia
A decrease in the number of NEUTROPHILS found in the blood.
Identifier: DOID:1227
Synonyms: DECREASED TOTAL NEUTROPHIL COUNT; neutropenias
Parent terms: is a agranulocytosis
Child terms with annotated genes: severe congenital neutropenia (17); poikiloderma with neutropenia (1); 3-methylglutaconic aciduria type 7 (1); X-linked dyserythropoietic anemia (1); cyclic hematopoiesis (1); WHIM Syndrome (1)
